Gene list: PMC9225015-elife-72879-supp4.tsv--DUB ZUP1
Species: Homo sapiens
Database: Enrichr library Rummagene transcription factors
Study: PMC9225015
Set type: gene sets mined from supplementary tables of open-access papers
Resource: https://rummagene.com/

Genes (49):
BAP1 COPS5 COPS6 CYLD EIF3F EIF3H JOSD1 MINDY1 MINDY2 MPND OTUB1 OTUD5 OTULIN PAN2 PRPF8 PSMD14 PSMD7 STAMBP TNFAIP3 UCHL3 UCHL5 USP1 USP10 USP13 USP14
USP15 USP18 USP19 USP21 USP24 USP32 USP33 USP35 USP36 USP37 USP38 USP39 USP4 USP41P USP5 USP50 USP53 USP6 USP7 USP8 USP9X USPL1 VCPIP1 ZRANB1
